Organism: Mus musculus
Source: miEAA, miRTarBase mature

microRNAs (3):
- mmu-miR-1192
- mmu-miR-3065-5p
- mmu-miR-495-3p

microRNA set: Sertad3
